# AKNA

Organism: Homo sapiens
Source: miEAA, miRTarBase mature

microRNAs (22):
hsa-miR-6858-3p, hsa-miR-6771-5p, hsa-miR-4676-5p, hsa-miR-31-5p, hsa-miR-7160-5p, hsa-miR-34b-3p, hsa-miR-485-5p, hsa-miR-4662a-5p, hsa-miR-3123, hsa-miR-575, hsa-miR-6863, hsa-miR-6746-5p, hsa-miR-4649-3p, hsa-miR-3614-5p, hsa-miR-4478, hsa-miR-3929, hsa-miR-5690, hsa-miR-1827, hsa-miR-6500-3p, hsa-miR-7977, hsa-miR-665, hsa-miR-6884-5p
